# Vitamin D3 measurement

Organism: Homo sapiens
Source: DisGeNET, all sources
Class: Laboratory Procedure

Score 0.1 to 0.3 (14):
COPB1 GC HAL PDE3B GEMIN2 MTMR4 ADAMTS3 SPON1 SEC23A NPFFR2 RRAS2 NADSYN1 CYP2R1 AMDHD1

UMLS: C0523979
